Organism: Homo sapiens
Source: Harmonizome dataset InterPro Predicted Protein Domain Annotations
Set type: protein domain
Association: protein-protein domain associations by sequence similarity to domain signatures
Measurement: association by computational motif search

Genes (7):
- ERBB3 (erb-b2 receptor tyrosine kinase 3)
- INSR (insulin receptor)
- IGF1R (insulin like growth factor 1 receptor)
- ERBB2 (erb-b2 receptor tyrosine kinase 2)
- EGFR (epidermal growth factor receptor)
- INSRR (insulin receptor related receptor)
- ERBB4 (erb-b2 receptor tyrosine kinase 4)

Gene list: Furin-like cysteine-rich domain
Link: https://www.ebi.ac.uk/interpro/entry/IPR006211
